RNA-binding protein and cell line: ELAC2 K562
Species: Homo sapiens
Database: ENCODE eCLIP, as collected in the RBP Gene Set Collection v1.0
Content: genes whose RNA carries reproducible eCLIP peaks of the protein in the named cell line

Bound RNAs (2761):
RABGEF1, NOP14, L3MBTL1, GCNT2, COL23A1, PITX1-AS1, VMP1, FNDC3B, CR1L, DLG4, LINC02476, VWCE, AKAP6, ETS2, MIB2, ZNF503-AS1, PPP2R3B, MANBA, GRSF1, TMEM97, RYBP, BMP1, ODR4, MRPL3, PAGR1,
DYNC2I1, CDK16, SRP14-DT, SLC39A10, OCA2, CDC42EP1, SSBP2, LINC01126, UBAC2, PPP6R2, TRG-AS1, LINC02762, COPZ1, PPT2-EGFL8, NACC1, C16orf95, IRF2, AFDN-DT, JAK2, FOXK2, LEMD1, HMBOX1, XPO1, PRR5-ARHGAP8, PHACTR2,
FNBP1L, NUP188, MTMR12, FGF14, ARVCF, LNPEP, CYFIP1, TRIM37, MED28, GET4, DEPDC1B, ZNF507, KBTBD11-OT1, PXK, SLC25A42, BAZ2A, PAFAH1B1, MTREX, ANKLE1, ATP5F1A, CYGB, NPTN, TEX264, GOLGA1, SYNCRIP,
SS18L1, ZFYVE21, GRAP2, TRIM24, G3BP2, RHOXF1, IRF3, PTPN4, SLC25A22, ANKIB1, PHF2, H4C3, STAU1, CASZ1, CTNNBIP1, FARP2, CYP4A22-AS1, PSKH1, XXYLT1, PPP2R5E, DCAF12, SLC38A1, SLC35B4, SMG6, IL17RA,
LRWD1, TWF2, SNX13, INTS9, SAMD4A, ARHGAP19-SLIT1, STT3A, GDA, PIK3CD, PARD3, FOSL1, LINC02456, SLC39A11, FTO, STK24, EXOSC7, TBC1D14, LRCH2, SLC7A8, LINC00299, NDUFS2, HIVEP3, AAMP, MIR3681HG, BCKDHB,
FAM117A, TERT, RRN3P2, WNT9A, GDPD5, PRKCSH, HERC2P3, MYSM1, SLC26A11, HERC2, DOT1L, INHA, MLYCD, RUSF1, SPON2, KCP, B3GALT1, STXBP2, TNIK, IQCE, AKAP17A, HECTD1, KIF1C, PDS5B, NUTM2B-AS1,
B4GALT5, EIF1, MCCC2, PPIL2, ANKMY1, KDM7A, ZDHHC3, DTNBP1, GTF2I, DROSHA, ITCH, MRPL37, SMG7, KLHL24, LAMA5, RPS10-NUDT3, DVL1, ZSWIM9, CD99L2, RYR2, CNOT10, SIRT7, ATP5MC3, RAD21L1, YWHAH,
HBG1, SND1, SLC7A1, CDKL5, YAF2, AGTPBP1, TLN1, B4GALT1, AHDC1, TRPM4, VASN, FBXO38, AAMDC, CNKSR3, NKAPP1, TADA2A, BCRP3, EXOC3L2, PRKAR1B, RFX2, AQP1, PKMYT1, THRAP3, LIG1, SYTL1,
ARHGAP6, ANK3, FOXN2, GTF2IRD1, MLLT1, CHASERR, LRFN1, CNN2, TMEM135, PCGF2, GOT1, CDKAL1, IGF2BP1, ANP32A, INTS1, ASMTL-AS1, ATP2A3, ARID4B, ATP5MC2, GTF2H3, HP1BP3, NDST1, PEX14, ERP29, ASF1B,
NAB1, RADIL, MCU, LINC01169, ZMYM2, BAZ2B, SEMA4C, RAC2, LIMD1-AS1, ZMAT2, SH3PXD2A, ERFL, DDRGK1, RANGAP1, COP1, RNASEH2B, GOPC, ACTN1, SRPK2, PGAP3, SORCS1, MYC, MORN1, NFKBIE, TXNDC16,
SLC35A2, IKZF1, TBC1D32, SREBF2, REEP4, ASIC2, ANXA2, KMT5C, DYSF, ROCK2, FLJ36000, ASAP2, KIF13A, NHLRC3, TMEM79, LINC01194, TMEM91, NUMBL, PSMD13, FANCC, USP22, WASHC5, RAB13, HERC2P9, FAM13A,
RAI1, SEMA7A, SMIM8, ADAMTSL4-AS2, PRELID3A, CUTA, EPIC1, AIM2, ZNF345, MITF, FOXP1, HSD17B12, C21orf58, CD2AP, IQSEC1, CEBPB, PPP1R9B, BIRC6, KSR1, VILL, TESK2, RAC3, SPATA13, PDXP, ZNF850,
RNASEK, TMEM50A, SCAF8, HSPG2, C19orf25, MFGE8, BRIP1, IL12RB2, TRAPPC12, FAM3C, TPD52L2, DCAF6, FAM110A, PPARGC1B, RPL36, ATP6V0C, PABPC1, STARD10, DDR1, AKAP9, GOLPH3, HIPK2, E2F1, TBXA2R, TOM1L2,
ATXN7L3-AS1, TTL, RIPOR3, CDRT4, DNAAF5, SNHG17, ZDHHC8, AMFR, ABL1, SNAP47, PHACTR4, DENND4B, SIPA1L3, KDM4A, PARD6G, LCLAT1, TXNRD2, ANKRD13C, CCDC26, PARVB, ZDHHC11, PKD1, GSTCD, ZFPM2, SOD2,
DIPK2A, MORF4L1, SNAI3-AS1, SNPH, CCDC85C, TUBA1B, LINC01524, SPEN, TNIP2, PTTG1IP, ARHGEF11, AP2B1, HECTD4, UBR3, CDK5RAP2, POLG-DT, HIPK3, ICAM5, LINC01250, MAD1L1, KIAA1328, FBXW9, ARHGEF16, PTPA, DTX2P1,
LIMCH1, UBE2G1, UPF3B, CD55, RPL37, TSR3, ALDH1A2, YTHDF3, ZBTB4, CKMT2-AS1, CTSD, TMED3, RO60, MRPS27, DEGS2, CYC1, ARL6IP6, MEF2A, EIF4H, CHD9, ZNF627, CDK7, AGAP3, LRRC7, PREX1,
PPIL4, NAF1, FBXW11, AOPEP, GSE1, PKNOX1, RRP1, TRIM8, AGK, PLEKHO2, RNF169, SUMO3, NFIX, SCFD2, PTDSS2, CDK8, NEK7, ZER1, REPIN1, PGM2, BBC3, EIF4E, WT1, EIPR1-IT1, VKORC1L1,
EXOSC10, SLC25A37, KLF13, ZNF573, WDR27, SYCP2L, SIK2, SIN3B, SEC16A, SLC4A2, TRAK1, LINC01667, TMEM18, C1orf159, TNS1, KCTD15, PNCK, PRKCD, MINAR1, CWC27, RYK, HERC3, NCKAP1L, RNF144A, SP1,
ARFRP1, TMOD1, PLD5P1, LINC01597, RHOH, HELLPAR, ADGRV1, USP40, MICA, IGF2BP3, PIBF1, NCOR2, EEF1AKMT2, ZCCHC24, MEGF6, FAM53A, VAV2, HMGCR, EIF4G1, CEP131, VOPP1, MEIS2, SPOPL-DT, CHST15, SHC2,
ERCC1, GIGYF2, FMNL1, PLIN5, ANKLE2, BCL7A, ELOF1, ELL, TMEM263, AFAP1-AS1, ACAD9, CALU, NTM, NDC80, PAN3, LINC02860, MTRR, ASAH2, DPH7, C1orf216, CSNK1D, C20orf96, EIF6, NRF1, ZSWIM4,
CUL2, USP33, MTSS2, SENP7, ADAT3, H2AC17, CCDC102A, RPN2, LDLRAD3, NAT14, COL9A2, DAZAP1, TESC, OSER1, GSTM4, MIR17HG, NMT2, CHMP7, MGAT5B, TTC28, PAICS, ATG16L1, MAN1B1, REEP6, GABRG3,
UBE4A, FYTTD1, BMP2K, KIF1A, BRD4, LRCH1, ULK1, GRK2, ANKRD12, G2E3, LINC01359, RFX3, MIR19A, PDIA5, ACAP3, USP6NL, EEF1A1, RNF166, USP37, CDCA3, NLRP1, F11R, HK1, PLEC, ARHGEF10,
FBXL3, BLCAP, PID1, KDM2B, RTEL1, PKN1, IK, HOXB3, SLC38A5, SCARNA9, PCSK9, WDR4, EPHA4, GOLGA3, FRRS1, COQ8A, SFSWAP, TTYH3, ATXN1, NET1, FTCD, LINC00355, CHAF1B, GAREM2, CCAR1,
PNPLA7, PIM3, NEDD4L, FYN, RIC1, MYRF, CLPTM1L, NAPB, ADARB1, TAOK2, TOMM6, CTSL, WNK1, ZCCHC7, INVS, NBPF1, ZBTB44, DELEC1, IPO11, IFT122, UBTF, KLF16, QKI, CDC14A, PHF19,
TPCN1, TTLL12, SPATS2, GALNT12, TGFB1, ARHGAP12, ANKFY1, AQP3, MBNL2, UBE2E1, HYCC2, VPS8, VPS53, IKZF4, MED24, ZNF169, BLTP1, SUGT1P4-STRA6LP, NASP, MGAT4B, SUFU, MICALL2, LDB1, PPP1R14C, CAMKMT,
DAPK1, LSM14A, PRKCB, TELO2, GTPBP1, RGS10, NUP93, PHRF1, SPI1, MIR3176, ARMC10, PFKL, ATP6V0B, NSUN6, MIR126, DPP6, FLJ46284, PLPPR3, CCDC57, TIMM23B-AGAP6, SLC25A26, CYTH3, CASP8AP2, CKS1B, OAZ2,
GNAI3, MYH9, MTG1, SRF, CLASRP, CUL1, BPHL, CD81, PEPD, TSPAN13, KMT2E, CDR2, WDR83OS, STXBP4, BCAR1, JUP, MAFK, LINC01608, STMN1, SMYD3, NAMPT, NT5C2, NFATC2, DYNC1I2, ACVR2B,
FZR1, ZNF804A, PITPNM1, RELT, ST3GAL4, RAB1B, GNPTG, CTBP1, H2AZ1, LINC03082, LRRC8C, ABCC1, SERGEF, PECR, MTA1, D2HGDH, PTPRA, KIF5C-AS1, NCOA1, FLNC, AK2, VPS13B, ARL6IP1, SHOX2, MYO9B,
IMMP2L, DSCR4, AAK1, EPB41L5, MRPL48, ATP9B, ZNF778, NUP205, GAS6, PCSK6, AFG2A, ZNF654, ZBTB18, CORO2A, CCNY, PSMD14, NUP153, HNRNPUL2-BSCL2, SDCCAG8, IRAK2, CEP350, ZNF583, ZNRF3, TNIP1, ANP32B,
AP2S1, SLX9, OSBPL2, MEF2D, MIR23AHG, COPS7B, STK11, ZEB1, HNRNPF, UGT8, ZCCHC17, EML2, YTHDF1, AXIN1, NDEL1, OPLAH, LARP1, ATG4A, PPFIA1, MED15, CNDP2, ANXA2R-OT1, MIRLET7A1HG, THADA, SRRM2,
TFDP1, ZC3H3, NACC2, KATNB1, SCAF4, DOP1B, RAB11FIP3, ARL8B, CDC34, SELENOO, MYHAS, NT5DC1, PPFIA3, TCAF1, NFIL3, TPCN2, NADK, GART, THRB, LINC01811, NIPBL, FGFR4, NCAPG2, COTL1, LRRC37B,
BAD, CEP63, NUP62CL, ATXN7L3B, GMDS, RASA3, RCOR1, ACSF2, DLEU2, CREB5, CTDP1, IFT54, CDC5L, CCDC91, MYL4, LMNB2, RAB8A, MAPRE3, FH, RPTOR, CLN3, MARK4, RGS20, TTYH2, SSH2,
ASIC4, NOL9, ZFYVE16, LINC00106, PIP5K1C, NUBP2, XIAP, KLF6, TRABD2A, SNX19, B3GNT5, PNMA8A, RREB1, CTC1, PIKFYVE, ARL15, GRB10, TSHZ1, MIR3667HG, INPP4A, CACNA1I, LINC01610, SKP1, TYMS, ASXL1,
CSMD1, ZNF557, FCHSD2, LTBP4, CCDC32, ITPR3, LMTK2, SMIM15-AS1, GTPBP6, AACS, YWHAG, SCCPDH, SETD5, RNFT2, HBG2, WDR89, CARD10, RC3H2, RBSN, SEPTIN5, SPIRE1, PPP6R3, LINC02878, POR, TWSG1,
AKT1, STX18, SEMA6B, MADD, PLEKHJ1, ELAVL3, EHMT1, NPM1, FAM182B, STEAP1B, PPP2R5C, TEAD3, VPS13C, LRP5L, PACS2, SETD2, CENPC, CDKN1B, ARPC5L, MAP4K3-DT, PANX2, AACSP1, LAMTOR1, NFIA, POLA1,
SLC1A5, CTIF, ARHGEF18, PIGQ, RSBN1L, ALOX5, XRCC5, ESYT2, ASPNAT, LRRC45, ATXN7, PRR12, CLIP2, MUC16, CYREN, NR6A1, SDHAF3, AGO1, CPNE7, RAB40C, SMCO4, ZNF428, SMCHD1, NCAM2, ZNF521,
MIER2, PPP2R5A, ZNF280C, H4C2, GFPT1, ADGRE5, HNRNPDL, SYNGAP1, SDK2, UBR4, PRKDC, PGAP6, SRBD1, TUBA1A, NME4, SERHL, MAPK8IP3, DUSP22, RAB31, FAM53C, C11orf24, MIR612, KPNA1, FLNB, HNRNPAB,
SEMA4D, SMAD5, ZNF251, PDE7A, CAPZB, CARHSP1, DMTN, METAP1D, PPIA, SH2B1, ARHGEF1, BICRAL, RNA5-8SP6, MIER3, CDC73, LRRC40, SUPT3H, ECPAS, MIR9-1HG, PGRMC2, TTC7B, MACROD1, SLC25A21, KMT5A, BCL2L12,
TUBGCP3, SLC25A13, ADAMTS14, ALDH5A1, SIRT5, ANTXR2, CRTC1, BHLHE40, CHEK1, CDC25B, TCF12, SLC13A3, MXD1, MTFR1L, MAML2, RNF213, KANSL1, PIAS1, MARCHF3, KAT2B, RPS6KB2, GPCPD1, LINC01237, ANKRD50, HEXD,
AGPAT4, MGC4859, MAP2K7, MMAB, IGF1R, TRAF7, LZTS2, RNASEK-C17orf49, GLB1, CAVIN2-AS1, PRKN, RFC4, PFKP, CNOT12, MREG, DCAF1, TPTEP1, HIVEP1, NYNRIN, XIST, KLHDC4, LGR6, ABHD17A, SYT5, CHID1,
ZDHHC18, RCL1, SLC7A6, MAPK9, STX3, SCAMP3, ST3GAL3, GAB1, SMAD3, FAM120C, DCP2, PTP4A2, PIGU, PRKAR2B, ZNF316, FAM193A, SBNO2, MPP1, CASKIN1, GUSBP18, CABIN1, HOOK3, SMAD6, MCRIP1, LDLR,
HIF1AN, CHST11, BAMBI, USP47, CAMSAP1, ATF2, ZEB2, SLC25A36, FYB1, EVL, SIAH1, TPRN, CENPI, TSC2, C2CD5, MACC1, XYLB, ST20-MTHFS, RAPGEF2, SLC6A9, SMG1, SEPTIN9, KIF16B, KCNAB2, TTK,
UBR5, TLE3, TRIM25, VRK3, HBE1, FAM27E5, ROR2, DGCR2, ZNF775, CRTC3-AS1, FAM120A, UBR5-DT, CLSPN, YJU2, SENP3-EIF4A1, NARF, EHD2, SLC39A3, SUPV3L1, RIMKLB, PPP6R1, SRI, RAD51B, TULP4, CEP295,
KLHDC10, NUDT3, CHMP6, PTPRVP, CYBRD1, BCR, RABGAP1L, ASB1, CST3, PSD4, KRT10, PIN1, CYBC1, PLEKHA3, ZNF148, CMIP, CRACR2A, STAT6, CCDC200, GOLGA8B, MARCHF5, RTN4, DAAM1, SPOP, ARPC1B,
SPEG, NUDCD3, LRRC8C-DT, RAB10, PTPRF, MAX, PCBP3, MAFF, MARK3, LRRC4B, WDPCP, NR1H2, ATF3, IMP3, SKA2, HYOU1, METAP2, PPP1R37, GMEB2, SYK, KCNJ6, SPG21, CALCOCO2, CALN1, TMEM63A,
PPP1R12C, DUSP10, TLK1, TENT4B, PPP2R2D, NUS1, LINC02482, KDM6B, PUDP, MAN1A2, PPFIA4, LINC03000, NIBAN1, EPS15L1, ASPSCR1, HSDL1, R3HCC1, CLOCK, CLCN7, MIR451A, KLF3-AS1, EGFL7, ARHGAP24, SNTG2, CAMTA1,
TXLNG, DHX35, CDH24, ACSF3, EZR, GOSR2, IER2, HAGHL, AGAP1, MNT, LCORL, NCBP3, ACACA, ANP32E, CHMP4B, TMEM39B, SDF4, ATN1, USP16, PHGDH, GPBP1, DAP, UCK2, PTK2B, RNF168,
UBE2J2, CHLSN, APOL3, EVI5, ELF4, IL1R1, TVP23C-CDRT4, RBX1, LINC01014, PIAS4, SLC39A13, LINC00923, AZIN1, STAT5B, PALM, TPST2, PICALM, ASCC2, PPP1CA, STX1B, PDLIM1, NIBAN2, CA8, RPS9, SNX2,
ITGB3, MYO18A, RFC3, TCFL5, LINC02615, LSM12, PRKCA, TNFAIP3, DYNLL2, HADHB, AGO2, PKP3, MRPS6, MAP3K4, RNPS1, ELP4, RPS6, MTMR3, GBE1, NPRL3, THOC2, PAK6, HIC2, KLHL13, SPN,
DENND1B, MLXIP, RSKR, PKN3, LPAR2, BTRC, ASL, MTCH1, UFM1, JRK, CD99P1, SLC4A1, ASH1L, MOB1A, TTLL5, MGAT1, GP6, SUGP2, EIF4A1, JARID2, RPS6KA1, C6orf136, STRN, AHSA1, AEBP2,
KEL, LONRF1, RGS17, COPB1, ZNF274, ADISSP, ITFG2, VCL, RBFOX2, BORCS8-MEF2B, NPLOC4, RHOBTB3, ATP6V1G1, ARHGAP19, METTL8, PTPN1, ZNF420, THUMPD3-AS1, XPR1, RHEB, SLC9A5, ATP5MG, ACIN1, RNU7-1, LAPTM4B,
AGPAT2, NTMT1, MNAT1, TBC1D4, RPL35A, ADGRD1, LAMTOR4, NELFA, TIMM9, PDS5A, EIF3CL, DENND5A, EIF3E, HERC2P8, ZNF644, ARHGAP22, GNA11, CTCF, IFT172, HNRNPU, ABCC4, BAG6, ATP11C, GATD3, ADRM1,
RPL13A, SLC38A6, NFATC3, SCML2, RPS12, NTRK1, SCAP, CFDP1, VWA8, GATD1, BCAT1, NAPA-AS1, RPL17-C18orf32, RHPN1, RHBDD1, TET1, MCM2, PRDM15, KLC1, PUF60, ZBTB40, VPS52, SLC39A14, IL9RP3, PHF13,
TTC3, ANKRD11, NRXN3, CLUH, TMC6, ZNF407, ASNS, DHX37, CHD4, NUCKS1, BRD7, TNK2, BUB1B, HDAC6, KAZN, ESRRA, RHOC, MYT1, MIR558, SLC8B1, IER5, LTBP1, EP400, DIPK1C, NMU,
TSPAN32, PCBD2, YBEY, TGFBRAP1, NDUFA11, ERGIC1, CYB5R3, HDAC5, SIMC1, PLEKHB2, PFKFB3, TOP1MT, TET3, SLC22A23, ASXL2, EEF1D, KCNQ5, TAL1, RFX7, KDM1A, SGMS1, CACNA2D4, PLXNA3, ARF1, LARP4,
GRHL2, POU2F1, LINC01399, CDK17, MAEA, GTPBP2, XAB2, UMPS, PRKCQ, MZT1, C22orf39, ECE1, TOMM7, TCF25, PIM2, FN3KRP, PLXNB1, CFL1, FGFRL1, RUFY3, CCDC142, UQCC1, GOLGA7B, AAGAB, OTUD5,
TCEA3, TCF7L2, MAGEF1, AIG1, SPTB, ITPRIP, USP32, TGIF2, WAC, MZT2A, CEP72, SCARNA7, MYCBP2, EXOC6B, PTBP3, GS1-600G8.3, USP2-AS1, FAM171A1, OARD1, DNM1, ZNF710, RNF121, MAD2L2, KLC3, CTCF-DT,
HSPBP1, IL6ST, PODXL2, SREBF1, ADGRL1, ZNF598, MIR4453HG, MAP3K20, LARP4B, VANGL2, ANKHD1, FMC1, H4C8, SEPTIN6, GPI, ARB2A, HERC2P5, AHNAK, ERCC2, ITPK1, NOL4L, RNPC3-DT, STT3B, LRRTM4, HERC1,
RRBP1, THAP8, TYW1B, SMARCC2, KLHL42, PLPPR2, PRDX5, SLC12A4, SKI, AGA, CDKN1A, EMC2, TP73, NELFB, RPL34, ATXN7L1, FAM117B, LIN54, PDXK, CD69, SMAP2, LINC02210, ZMYND8, RXRA, IGF2R,
TRAPPC10, ZNF333, FGF7P3, ATF6, MINK1, CAPRIN2, ARHGEF2, KCTD5, CYRIA, DLG5, TANC2, LINC00879, ESRRB, STXBP5, RTEL1-TNFRSF6B, TM9SF4, RNF38, CRTAP, CMSS1, PUM1, TYW1, KCTD2, CERS2, FBXO11, TIMM13,
RAD54L2, SULT4A1, ZMIZ1, ERI3, NLGN3, UPF1, DYNC1H1, NADSYN1, PROSER2-AS1, HEMK1, PTTG1, DNAAF9, ST20, ZNF12, DUSP8, RPRD1A, SPART, INMT-MINDY4, GCN1, LAT, WRN, CD226, ZDHHC14, DNAJC3, KCNIP2,
MKNK2, NAV1, RNF32-DT, ZBED1, TEX22, RPL22, ST7, CHTF18, SYNE3, SERPINB1, DYRK1A, USP36, CCZ1P1, LIPE-AS1, CLCN6, DAB2, RPS23, SMG1P1, CERS5, NDRG1, PSMA4, RANBP1, ZBTB34, ENOX2, SLC6A19,
TSPAN4, CD151, UBE3D, SDAD1, PDZD8, CSNK1E, RUNX1, AK4, TOP2B, PEAK1, CHIC2, MSI2, MAP2K4, ANAPC2, BCOR, CHFR, MLXIPL, EHD4, CTSC, TUBGCP6, USP12, CIC, NME1, YWHAZ, MAP3K7,
HOXA-AS3, ARRDC1-AS1, UBE2A, SERBP1, GRAMD1A, ZNRF1, POM121, CCDC106, CUL7, PGAP2, LINC01344, CAPZA2, SLC38A2, ZNF383, ZNF385D, KIFC1, ZNF581, IFNAR2-IL10RB, PLEKHA5, SYBU, TRAF3, MYEOV, PPIF, DTD1, MAP1B,
QSER1, CAB39, ERBIN, DNAJB6, ATXN2, ARIH2, TP53I11, EDEM1, REXO1, HMGB3, QPRT, THSD7A, PDLIM5, TCF4, MYL5, ZNF664, MSN, GATA2-AS1, ARID2, MINDY2, NUP210, PRELID2, ARHGAP18, MLEC, PPP1R12A,
IRAG2, PCDH9, DGLUCY, PTGES3, ZNF746, NDUFS6, CLASP2, RFLNA, MAN2A1, LLGL1, SCARNA2, OXSR1, PLEKHN1, LEF1, PLIN3, HDAC7, EPS15, FAM120B, SAP25, BST2, TRAF3IP2-AS1, CLASP1, HERC2P4, TYK2, FADS3,
SIN3A, CYTOR, PYCR3, CCAR2, SEPTIN8, CRYL1, CHUK, MANEA, KCNH2, LINC02207, TFCP2, KPNB1, REV3L, ZNF740, CSF1, RPS24, MCL1, CPOX, PPP1R14B, SLC45A4, ZNF562, SPG11, PTP4A1, ADAT2, NEK6,
TBC1D2B, BRF1, PLXNA1, SRSF5, HCN2, RERE, HTT, SRP54, GATAD2A, METAP1, RALB, ADK, CERS6, ISL2, PIM1, BICRA, CTDSPL, RABL6, YTHDC2, PCMTD2, VDAC1, AK1, STK35, PCP4, SEL1L3,
COLGALT1, RAPGEFL1, GGA2, PTPRN2, EMID1, MPRIP, BTBD2, ZNF496, NSD2, MIR20A, TRAK2, LRRC8D, PTGS1, PVT1, MGAT3, TGFBR3, MYL6B, GPC5, ARID3A, TMX2, SLC7A5, SYPL1, RALGAPA2, PACSIN2, PPA1,
RARA, SFXN5, FOXL2NB, UBE2L3, LINC01089, ZBTB2, CREB3L2, CCND2, PPM1F, ENPP3, SCIRT, NRSN2, BAHCC1, OAZ1, POLE, RALY, MAPKAPK2, PRH1, LINC00540, DENND1A, ST6GAL1, LINC02210-CRHR1, MAP2K5, CNOT6, MAPK14,
DIDO1, PCNT, DDN-AS1, DNAJC6, UBA1, MFN2, EED, SNCG, HEPH, FBXO41, EMD, PACRGL, NPAS3, UAP1, LINC02054, B4GALT2, PRMT7, PHKG2, GNAS-AS1, ERF, RPL14, MED25, ZNF707, KIAA1958, TMEM74B,
STK26, GIT2, LMAN2, RAP1GAP, CRLS1, UBC, PTH2R, DGKZ, ELP1, ERC1, KNTC1, BCL2L11, EXOC3L4, DPH5, ANXA6, JADE1, GSK3B, ADGRB3, E2F3, TMED9, RIOK1, GUK1, ZDHHC9, PSMD12, SLC43A1,
AKT2, ATF7IP2, PTS, GALNT7, RPS29, MIR17, ARHGEF7, NLK, HLCS, NFE2L2, BTG3, AKAP8, LRP8, TAF4, DLK1, LINC01088, TASOR2, POLR2J, SHTN1, RPL30, TAPT1, IPO13, ZNF546, RPS5, SLC6A6,
CELF2, PPP4R2, LRP5, UPRT, MROH1, ITPR1, CDK13, MLLT6, GALNT2, GAR1, CCT4, PTP4A3, CEP85, QRICH2, SLC39A8, TNFAIP8, POLR1A, DUXAP9, PMEL, CCDC9, RPS19, RPN1, NHERF2, USP34, PDCD6,
H4C11, NUP160, DYM, TANGO2, DOCK11, CEP170B, TSNARE1, BRD1, NENF, SPECC1, FHIT, CYRIB, NOC2L, SELENOH, WDR1, HNRNPUL2, SSBP4, DNAJC5, FARSA, C12orf57, UBE2M, PDE4A, KCNJ15, FBXL18, DMXL1,
ANO10, MYO19, LDHA, ADAM10, MED27, RAPGEF6, MRRF, MICAL1, HIRA, DPF3, NAP1L1, SGPL1, TBC1D5, PTPN11, ZKSCAN3, H2BC21, PHF2P2, PACC1, ATL2, RNF24, TPTE2P2, SRP68, CBFA2T2, FGF13, UNC5B,
LINC02934, MIR4435-2HG, PLXNB2, TMEM8B, STX18-AS1, PRR5, FADS2, GJC2, SENP6, MAPT, ATF5, TNFRSF1B, UBA6-DT, STIL, ZNRF2, MAP4, SH3GL1, PIGS, CCN4, ASTN1, SLC12A7, IFITM10, ATP6AP1, RBM14-RBM4, DDX5,
SCAMP4, PHLDB1, TMEM164, ATG4B, BRD8, ZDHHC19, TPM4, FEN1, SETD1B, TRABD, MRPL39, SAP30BP, MZF1-AS1, STIP1, WHRN, HIP1, CUX1, ATF7-NPFF, GATD1-DT, GRTP1, INPP5A, TTC17, U2AF2, SINHCAF, AGPAT3,
PKD1P6-NPIPP1, PRPF6, CELSR2, KIF20B, LRRK1, RNASET2, MED23, LINC00383, VAV1, PDCD6-AHRR, STAT5A, PTCH1, USP24, MARK2, MEIS1, LRCH3, EPB41, TBL1X, TCF15, MIR3177, JMJD1C, SEM1, BTN3A3, MYO1D, POT1,
ARAF, AMDHD2, UIMC1, SH3BP5, TARDBP, NDUFA10, TAS2R14, SUSD6, MTA3, TSKU, TTC28-AS1, NEAT1, SFMBT2, UFL1-AS1, NAE1, SLC19A1, SUGT1P4-STRA6LP-CCDC180, SLC67A1, USP15, SEMA3F, TXNL4A, SLC66A2, RASSF3, C2CD3, GRK5,
POLD1, EFTUD2, THRA, RRM2, NHEJ1, EIF2AK1, LINC01162, PRPF31-AS1, PSAP, RRAS2, RBM19, SCART1, TEPSIN, ZNF566, DGCR8, SCOC-AS1, ATXN7L3, USH1G, AXL, PTMS, AHRR, BAX, GID4, NDUFA6, SMAP1,
IST1, CLSTN3, CNBP, OLFM2, HEATR1, UBE2H, GTF2A1, RNF216, TMEM72-AS1, LMF1, HSD17B4, LINC02864, ANKHD1-EIF4EBP3, APOOL, TMED5, PDZD7, LEMD3, ZNF780A, AHCYL2, PKD1P6, VRK1, RASA2, STRBP, CLEC3B, POLR2B,
LRBA, MIR661, FGFR3, METTL15, TCF3, STXBP1, CARS2, CDC42EP4, HSF2BP, YES1, NDUFA12, KGD4, TMEM258, SNHG5, NBAS, CHCHD3, NR2C2, MTHFR, WWOX, WASHC4, UBAP1, MEF2B, PFKFB4, DIP2A, NOTCH1,
METTL22, POLK, HDGFL2, CTNNA1, BRD9, OSBPL9, MAP3K5, ACTB, RANBP9, ZFAND3, CLN6, JADE2, ZFYVE28, SET, ECT2, RPL11, MC1R, LAGE3, STX16-NPEPL1, WEE1, DTX2P1-UPK3BP1-PMS2P11, ATG10, KMT2C, TMEM9, EEFSEC,
RBM20, STRN3, TBCD, RBM6, SUPT5H, TG, USP48, PCTP, MS4A4A, NFYB, ARMC6, MARCHF6, ALMS1, P2RY1, SNORD90, TMEM238, RPL4, LIN28B, TRIM65, PTGFRN, RTN4R, IFT140, DHFR, ETF1, DRD4,
PLXND1, PHF21A, MOB3B, CERT1, HMGA1, AKNA, MAP3K2, EXOC2, ZYX, SLC9D1, LASP1, IWS1, RRN3P3, BRD10, COL18A1, MGRN1, AGRN, ZBTB42, HSPA4, TMC8, PFDN5, GPSM1, LMNB1, MICAL3, IGDCC4,
UBFD1, ZNF276, OSTCP1, DNAAF2, PITPNA, EVI5L, KIFC3, ZNF536, MED16, CRYBB2P1, CSNK1G2, RBM33, SLC16A5, ADTRP, ERICH1, PILRB, ARAP1, DONSON, ZMYND11, ANKS1A, GET1-SH3BGR, UBAC1, TCL6, IGFBP4, CNOT6L,
LBH, PNISR, GPALPP1, ADAR, PYDC2-AS1, RAB40B, NECAB3, AMPD2, C10orf90, AGAP1-IT1, BRD3, SPSB3, SSBP3, ARF3, PSMD5, RASSF1, HDDC2, DPY19L3, PTBP1, STAG3L5P-PVRIG2P-PILRB, WDTC1, ZNF37A, MED13, AHCY, CBFA2T3,
SF1, GSTP1, KIF22, MEGF9, CCDC77, PARN, JPT2, GCNT1, DNHD1, SNHG32, SACK1H, CDC37, ITSN2, ZFPL1, EP300, DMD, LINC01128, TMEM181, ZNF580, MAST1, RPAP3, FAF1, RALGDS, KIZ, FOXK1,
DHRSX, KIF21B, ST8SIA6, CTNS, TNRC18, BCL2L13, TFEB, RAF1, BSG, MELTF, FAM178B, ZNF236, PCGF3, SMC1A, NME1-NME2, TUBA1C, QSOX2, FAM53B, MBNL1, SLC39A7, POLR2H, CDKN1C, PEMT, RSRC1, SEC14L1,
PTPRJ, PARD3B, MIR497HG, ARRDC1, TNFRSF21, GREB1, RPS18, FAM219A, LINC02882, MICU1, SPPL2B, SLC71A3P, TBC1D13, ATP6V0D1, RGS12, ETFB, BEX4, RNF13, BOP1, LRRC8A, FBRS, TECPR1, TRIB3, GNB2, R3HDM4,
GNB1, IFNGR2, INPPL1, DDB1, STRIP1, RASGRP2, ZNF432, ADI1, AP3D1, PIP4K2A, RAB6B, MGAT5, UBE2I, ANKRD28, PIK3R4, NPEPL1, PAK2, DHCR24, ELF2, ANKRD13D, PRPSAP2, PRR4, ZFAT, MAGI1, CDCA8,
GPR68, NPEPPS, CARM1, NPTXR, ANO9, LRCH4, FBXW7, CTBP2, SUN1, FARS2, USP25, RHOF, ANK1, BAIAP2, SMARCA2, SSH1, RNH1, AP2A1, RNF126, ARAP3, PALS2, LINC01376, SPAG9, PLCD1, SLC6A8,
SLCO5A1, WNT3, MYADM, PPT2, GYPC, CHMP4BP1, EFL1, VPS33A, AKAP11, TMEM116, MMP17, CTSB, GUSBP1, ARV1, KCNMB2-AS1, WSCD2, RSL24D1, TMOD3, NUMA1, ZNF331, CACNB1, STARD8, CLEC16A, PLA2G6, MT2A,
PIP5K1B, R3HDM2, HERC2P2, SQSTM1, RNGTT, UBALD1, LINC02566, TAFA5, ZFPM1, MAFG, LINC01446, HIVEP2, POMK, NCOR1, ZNF346, DDX17, USP10, MECP2, SIL1, H2BC8, EEF1G, LPCAT1, EIF5B, LIMS1, CORO1C,
BOLA3-DT, LRPPRC, HHEX, ESCO1, PAX8-AS1, ASCC3, WDR33, PTMA, LINC03006, INPP5D, IGF2BP2, GAK, ITGAM, ANKRD27, GATA2, CLYBL, JAG2, LINC00115, ZGPAT, HMOX2, ATF7, GRN, MTND6P4, SMC6, CRADD,
MUC4, MTPN, CYTH1, IL11RA, EAF1, DIRAS1, KLF15, CARD11, ACOT11, MED13L, HOXB7, GMPS, SPRED2, GRIPAP1, PPP1R16B, ERN1, SPOPL, ZSCAN22, H2BC26, SYNJ2, KIF2C, RPS3, H2BC13, ZNF691, INSR,
GOLIM4, KCNMB2, ECHDC1, DLEU1, LINC01881, CDK6, OGFR, LINC03021, ATP2B4, SNRPA, PIEZO1, MMS22L, LRIG2, SCARB1, PITPNM2, HBQ1, PAPLN, MCM7, SATB2, RBM38, MINDY4, SSBP1, EXOC6, SDC3, GDF15,
RBM14, REV1, TGIF1, TSG101, SLC2A3, PSMG1, AGPAT1, ZC3H7A, TMEM131L, FBL, RHOG, LINC00963, POU6F2, BCL9L, SGTA, MT1X, JUND, TCEA2, LSP1P5, GPR137B, ABHD4, UBE2T, SYMPK, SERF2, TLX1,
FBXO34, TEAD4, TGIF2-RAB5IF, LINC02320, ARHGAP35, NUP214, KAT6A, FBXO5, RAB14, C5orf22, CA5BP1, NCOA2, SH3GL3, LSAMP, KLF3, DIPK1B, COL26A1, BAIAP2L1, RAB20, MAGI3, SPIN1, BLACAT1, SEC11A, ILRUN, DNAH14,
RARS2, ACSM3, SNX29, ZNF565, ARRB1, CLIC4, MAP3K10, KDM4B, RPL17, CCDC88C, OTX1, JAK1, CSRNP1, STARD7, F11-AS1, MKNK1, NUTM2A-AS1, ATP11A, PUM2, NHSL3, RDX, MYL6, POLR2E, MIR29B2CHG, NPHP4,
ZFPM2-AS1, TOR4A, TFAP2E, PTGR3, CXXC5, TRRAP, PKP4, COG7, BATF3, CNST, DHRS3, CDC42BPB, TBC1D22A, GATAD2B, FOXP4, PDGFA, NEDD1, G3BP1, GNA12, MYBL2, TANGO6, RASA3-IT1, WDR5, CBLB, CREB3L1,
SLC25A48, IP6K1, SLC25A33, ZNF518B, VPS26B, H3C12, KCMF1, MATN1, MELK, GNA15-DT, CEP76, PTPRS, CCNG2, SH3BGR, RAI14, SLC25A12, CPED1, LINC01876, APBA2, EIPR1, PIP5KL1, IFNAR2, HMGN2, ARNT, ARK2N,
SDF2L1, ZNF787, CUL4A, TAF3, MAP2K1, GAS5, NUCB1, CD46, FRG1-DT, AFDN, DHX8, RNU2-58P, TNRC6B, IQGAP3, SNHG29, UNKL, SLC9A1, PCCB, NAA15, MAP7D1, CDCA5, EXOC7, ASMTL, DDX10, B2M,
ANKZF1, GLIPR2, MTCL2, TNKS, MNMIP1, TFR2, TLCD5, DNPH1, MYO18B, FAM20B, ZNF605, SHISA5, EPB41L1, EXOC4, YY1AP1, SPAG7, FHOD1, TINCR, GNB1L, YWHAE, PHLPP1, PSMB1, CCNI, GALNT10, SASS6,
SP6, CDCA2, MAPKAPK3, CRPPA, CLPX, HPCAL1, AMBRA1, JPT1, CALCRL-AS1, NUP88, BUB1B-PAK6, ASAP1, KDM6A, RAPGEF1, DTX2, SCAF11, ASGR1, ADAMTS10, ZBTB7A, SMOC2, LINC02432, CERS4, PGK1, LINC01665, KPNA4,
OR51B5, FOXRED1, WNT5B, INTS3, USP3, TXNIP, P2RX5-TAX1BP3, CLIC1, ABHD2, KIF24, TNFSF9, LPGAT1, UVSSA, LAMP1, YIF1B, EXD3, N4BP3, P2RX5, RPL13, HOXB9, NFIC, KLHL21, EZH2, HS6ST3, PGRMC1,
CCDC6, CHCHD2, MACF1, PTPRU, BACC1, ZMIZ1-AS1, OSBPL5, COG5, MBLAC2, CROCC, TRPS1, COX8A, WAS, PAK4, ACER3, EXOC5, MIR3677HG, EPHB6, TMEM175, POLR2F, RHOT2, SLC38A10, MBOAT2, AK3, PGPEP1,
ARRDC4, RPS6KB1, ANKRD24, FBXO42, TRAPPC9, SPPL3, AMD1, FTX, NPEPPSP1, NSDHL, GULP1, ITFG1, WASF2, DIRC3, ATP13A3, SPTA1, HDAC4, SSU72, PPP1R12B, NCAL1, EIF3B, CTDSP2, ACYP2, IPO5, GRK3,
RPH3AL, ANO1, PPA2, COMMD10, ZNF609, PXN, SH3BP2, SPIDR, OGDHL, PISD, NEBL, FOXJ3, CAPN5, ACTR1A, SEPTIN2, ACVR1, PHF10, CSTF3, FBRSL1, LPIN1, PLCL1, NFATC1, GRAMD4, CRY2, CDYL,
CAPN15, SERINC2, NUDT14, BMS1P1, LUC7L2, ZC3H18, R3HDM1, MAVS, PLK3, CASC3, MRPL28
